TJP2
Homo sapiens, Harmonizome dataset Pathway Commons Protein-Protein Interactions

tight junction protein 2. This gene encodes a zonula occluden that is a member of the membrane-associated guanylate kinase homolog family. The encoded protein functions as a component of the tight junction barrier in epithelial and endothelial cells and is necessary for proper assembly of tight junctions. Mutations in this gene have been identified in patients with hypercholanemia, and genomic duplication of a 270 kb region including this gene causes autosomal dominant deafness-51. Alternatively spliced transcripts encoding multiple isoforms have been observed for this gene. [provided by RefSeq, Nov 2011] (NCBI Entrez Gene Database, 9414)

Link: http://www.ncbi.nlm.nih.gov/gene/9414
Set type: interacting protein
Association: protein-protein associations from low-throughput or high-throughput protein-protein interaction data
Measurement: association by data aggregation

Genes (1264):
ABCF1, ABI1, ABR, ABT1, ACAP2, ACIN1, ACLY, ACOT11, ACOT9, ACSF2, ACTN4, ADAM10, ADD3, ADRM1, AGGF1, AGK, AHNAK, AIDA, AIMP1, AIMP2, AKAP8, AKT1S1, ALMS1, ALYREF, AMOT,
AMOTL1, AMOTL2, ANAPC1, ANAPC7, ANKFY1, ANKRD11, ANXA1, ANXA11, ANXA2, ANXA3, ANXA4, ANXA5, ANXA6, ANXA7, ANXA9, AP1G1, AP1M2, AP1S1, AP2A1, AP2A2, AP2B1, AP2M1, AP3B1, AP3D1, AP3M1,
AP3S1, APEX1, API5, APPL2, ARAF, ARAP1, ARAP3, ARCN1, ARF1, ARF4, ARF6, ARFGEF1, ARFGEF2, ARFRP1, ARHGAP1, ARHGAP17, ARHGAP18, ARHGAP35, ARHGAP8, ARHGEF1, ARHGEF10L, ARHGEF2, ARHGEF26, ARL1, ARL15,
ARL2, ARL5A, ARL6IP1, ARL8A, ARL8B, ARMC8, ARRB1, ASAH1, ASCC3, ASF1A, ASPH, ASPSCR1, ATE1, ATG3, ATG5, ATG7, ATIC, ATM, ATP6V0C, ATP6V0D1, ATP6V1A, ATP6V1B2, ATP6V1C1, ATP6V1C2, ATP6V1D,
ATP6V1E1, ATP6V1G1, ATP6V1H, ATR, BAIAP2, BAZ1A, BAZ1B, BCAP29, BCAP31, BCCIP, BCLAF1, BCR, BET1, BIN1, BLOC1S1, BLOC1S2, BLOC1S4, BLOC1S5, BLOC1S6, BNIP1, BRSK2, BYSL, C1orf35, CAB39, CACYBP,
CADPS2, CALM1, CALR, CANX, CAPRIN1, CASK, CCAR1, CCDC124, CCDC50, CCDC85C, CCND1, CCP110, CCT2, CCT3, CCT4, CCT5, CCT6A, CCT7, CDC23, CDC42, CDC42BPB, CDC42BPG, CDC42SE2, CDC5L, CDIPT,
CDK1, CDK11A, CDK4, CDK5, CDK6, CENPV, CEP152, CEP192, CEP72, CEP85, CFL1, CGN, CHCHD1, CHD3, CHD4, CHEK1, CHM, CHMP1A, CHMP1B, CHMP2A, CHMP5, CHMP6, CHP1, CIB1, CIRBP,
CISD2, CKAP5, CLASP2, CLASRP, CLCN7, CLDN1, CLDN2, CLN5, CLPB, CLTA, CLTC, CNN2, CNP, CNPY3, CNTROB, COG3, COG4, COG5, COMMD3, COPB1, COPB2, COPE, COPG1, COPS6, COPS8,
COPZ1, CPAP, CPLX1, CPNE1, CPNE3, CPSF1, CPSF2, CPSF6, CPSF7, CPVL, CS, CSDE1, CSNK1A1, CSNK1D, CSNK2A2, CSNK2B, CSPP1, CTNNA1, CTNNB1, CTNND1, CTSA, CUL3, CUX1, CWF19L1, CYLD,
DARS1, DAZAP1, DBR1, DCTN2, DCTN3, DDX1, DDX17, DDX18, DDX19B, DDX21, DDX39A, DDX39B, DDX3X, DDX42, DDX46, DDX47, DDX5, DDX50, DDX54, DDX55, DDX6, DGKK, DGKQ, DHRS2, DHX15,
DHX16, DHX38, DHX9, DIAPH1, DIDO1, DIS3, DKC1, DNAH1, DNAJC9, DNM1, DNM1L, DNM2, DNMBP, DOCK1, DOCK5, DOCK6, DOP1B, DPY30, DRG1, DROSHA, DST, DTNBP1, DUS3L, DUSP3, DYNC1H1,
DYNC1I2, DYNC1LI1, DYNC1LI2, DYNLL1, DYNLRB1, ECPAS, ECSIT, EEF1E1, EFTUD2, EGFR, EHD1, EHD4, EHHADH, EIF2B1, EIF2B2, EIF2B3, EIF2B4, EIF2B5, EIF2D, EIF2S1, EIF2S2, EIF2S3, EIF3A, EIF3B, EIF3C,
EIF3D, EIF3E, EIF3F, EIF3L, EIF4A1, EIF4A3, EIF4B, EIF4E, EIF4ENIF1, EIF4G1, EIF4H, EIF5B, ELAVL1, ELMO3, EMG1, EML4, ENTR1, EPB41, EPB41L2, EPB41L5, EPHA2, EPHB2, EPRS1, EPS8, EPS8L2,
EPS8L3, ERBB3, ERBIN, ERC1, ERGIC1, ERGIC2, ERGIC3, ERLIN1, ERLIN2, ESF1, EWSR1, EXOC1, EXOC2, EXOC3, EXOC4, EXOC5, EXOC6, EXOC7, EXOC8, EXOSC4, EXOSC6, EXPH5, FAF1, FARP1, FASTKD2,
FBL, FEN1, FERMT1, FGD3, FGD4, FHOD1, FIG4, FLII, FLNB, FLOT1, FN1, FNBP1L, FRMPD3, FUBP1, FUBP3, FUS, FXR1, G3BP1, G3BP2, GAA, GADD45GIP1, GALC, GAPVD1, GBA1, GBF1,
GDI2, GEMIN5, GIGYF1, GIGYF2, GLYR1, GM2A, GNA11, GNAI1, GNAI2, GNAI3, GNAQ, GNAS, GNB1, GOLGA7, GOLIM4, GOLPH3, GOLPH3L, GOLT1B, GOPC, GOSR1, GOSR2, GPKOW, GPRC5A, GRB2, GRB7,
GRIP1, GRIPAP1, GRTP1, GRWD1, GSK3B, GTF2B, GTF2E1, GTF2I, GTF3C1, GTPBP1, GTPBP10, GUF1, H1-10, H1-2, H1-5, H3-3A, H4C6, HADHB, HARS1, HARS2, HAUS1, HAUS3, HAX1, HCFC1, HDLBP,
HEXIM1, HEXIM2, HGS, HIP1, HIP1R, HKDC1, HLA-B, HLA-C, HMGB1, HMGB2, HMGB3, HNF4A, HNRNPA0, HNRNPA1, HNRNPA2B1, HNRNPA3, HNRNPAB, HNRNPC, HNRNPCL1, HNRNPD, HNRNPDL, HNRNPH1, HNRNPH2, HNRNPK, HNRNPL,
HNRNPLL, HNRNPM, HNRNPR, HNRNPU, HOOK1, HOOK2, HS2ST1, HSDL2, HSP90B1, HSPA1B, HSPA8, HSPA9, HTT, IARS1, IGF2BP1, IGF2BP2, IGF2BP3, IK, ILF2, ILF3, ILK, ILKAP, IMP3, IMPDH2, IPCEF1,
IQGAP1, IQGAP2, IQGAP3, IRF9, IST1, ITPK1, JAK1, JCAD, KARS1, KBTBD6, KBTBD7, KCMF1, KHDRBS1, KHSRP, KIAA1549, KIAA1671, KIF11, KIF14, KIF1A, KIF20B, KIF2A, KIF4A, KIF5B, KIFC1, KIRREL1,
KLC1, KLC2, KLC4, KNTC1, KPNA2, LAMP1, LAMP2, LAMTOR3, LANCL1, LARP1, LARS1, LASP1, LATS1, LATS2, LEMD3, LGMN, LGR5, LIMD1, LIN7C, LLGL1, LMO7, LONP1, LPP, LRBA, LRCH4,
LRP10, LRPPRC, LRRC47, LRRC59, LSG1, LSM1, LSM14A, LSM2, LSM3, LSM6, LSM7, LUC7L, LUC7L2, LUC7L3, LYN, LZTS2, MAD2L1, MAGED4, MAGI1, MAGI3, MAGOH, MAP1B, MAP1S, MAP2K2, MAP2K3,
MAP2K4, MAP4, MAP4K4, MAPK1, MAPK13, MAPK14, MAPK3, MAPK7, MAPK8, MAPK8IP3, MAPKAPK2, MAPKAPK3, MAPRE1, MARCKS, MARK2, MARS1, MATR3, MCM2, MCM3, MCM5, ME2, METTL1, MICU1, MIOS, MIPOL1,
MOB1A, MOB1B, MOGS, MON2, MOSPD2, MPDZ, MPHOSPH10, MPHOSPH9, MPST, MRM1, MRPL45, MRPS12, MTDH, MTM1, MTOR, MTREX, MVB12A, MVP, MYBBP1A, MYCBP2, MYH9, MYO6, MYO7B, MYOF, NAA38,
NAAA, NAGLU, NAPA, NAPG, NARS1, NARS2, NCAPG, NCKAP5L, NCSTN, NEDD1, NEK6, NEK9, NELFA, NELFB, NELFCD, NEU1, NF1, NF2, NHERF2, NIBAN2, NIN, NINL, NKIRAS2, NME1, NME2,
NME7, NMT1, NOC4L, NOLC1, NONO, NOP2, NOP56, NOP9, NOTCH1, NOTCH2, NR3C1, NRAS, NRBP1, NSF, NSMAF, NSMCE3, NSUN2, NSUN4, NUCLEOLIN, NUDC, NUDT21, NUP155, NUP188, NUP214, NUP42,
NUP50, NUP62, NUP88, NUP93, NUP98, NXF1, OBSL1, OCLN, OFD1, OSBP, OSBPL10, OSBPL11, OSBPL3, OSBPL8, OXSR1, P4HB, PABIR2, PABPC1, PABPC4, PABPN1, PACSIN2, PAK4, PALS1, PARD3, PATJ,
PBXIP1, PCBP1, PCBP2, PCTP, PCYOX1, PDCD4, PDCD6, PDCD6IP, PDS5A, PDS5B, PDZD11, PDZD8, PECR, PEG10, PEG3, PES1, PGAM5, PGD, PHB1, PHB2, PHLDA2, PHLDA3, PHLDB2, PI4KB, PICK1,
PIK3C2B, PIK3R1, PIK3R4, PIN1, PIP4K2A, PITPNA, PITPNB, PITPNM1, PKN2, PKP4, PLA2G4A, PLA2G4B, PLEC, PLEK2, PLEKHA1, PLEKHA2, PLEKHA5, PLEKHA7, PLEKHF2, PLEKHG1, PLEKHG3, PLEKHH1, PLIN3, PLK1, PLOD1,
PLS1, PMF1, PNN, POLA1, POLA2, POLR1C, POLR2B, POLR2C, POLR2E, POLR3A, POLR3B, POLR3C, POLR3D, POLR3E, POLR3H, POLRMT, POP1, POP4, POP5, PPM1A, PPM1B, PPP1CA, PPP1CB, PPP1R10, PPP1R13B,
PPP1R7, PPP1R9B, PPP2CA, PPP2R1B, PPP2R2A, PPP4R3A, PPP5C, PPT1, PRAF2, PRIM1, PRIM2, PRKAA1, PRKAB1, PRKAG1, PRKAR2A, PRKCD, PRKCI, PRKD2, PRKD3, PRKDC, PRMT1, PRP4K, PRPF19, PRPF31, PRPF6,
PRPF8, PSAP, PSEN1, PSPC1, PTBP1, PTK2, PTK2B, PTP4A1, PTPN1, PTPN13, PTPN14, PTPN6, PTPN9, PUF60, PUS1, PUS7, QARS, RAB10, RAB11B, RAB13, RAB14, RAB17, RAB18, RAB19, RAB1A,
RAB1B, RAB20, RAB21, RAB23, RAB25, RAB2A, RAB33B, RAB35, RAB3GAP1, RAB3GAP2, RAB43, RAB5A, RAB5B, RAB5C, RAB6A, RAB7A, RAB8A, RAB9A, RABAC1, RABEP1, RABL2A, RABL3, RABL6, RAC1, RACGAP1,
RACK1, RADIL, RAE1, RALA, RALB, RAN, RANBP1, RANBP17, RANGAP1, RAP1A, RAP1GDS1, RAP2B, RAPGEF4, RARS1, RASL11A, RB1, RBBP6, RBFA, RBM10, RBM12, RBM14, RBM15, RBM26, RBM3, RBM39,
RBM42, RBM8A, RBMX, RBX1, RCC1, REPS1, RFC1, RHEB, RHOA, RHOF, RHOG, RHOT1, RHOT2, RIC8A, RIF1, RIMS1, RIN1, RINT1, RMND1, RNMT, ROCK1, RPL17, RPL22, RPL23, RPL23A,
RPL24, RPL26, RPL27A, RPL3, RPL31, RPL35, RPL38, RPL5, RPL8, RPN1, RPP30, RPP38, RPS10, RPS11, RPS12, RPS13, RPS14, RPS15A, RPS17, RPS18, RPS2, RPS23, RPS24, RPS25, RPS26,
RPS28, RPS29, RPS3, RPS3A, RPS4X, RPS4Y1, RPS6, RPS6KA1, RPS6KA3, RPS6KA4, RPS6KA5, RPS7, RPS8, RPS9, RRAS, RRAS2, RRP12, RSF1, RSL1D1, RSU1, RTCA, RTCB, RTN3, RTRAF, RUFY1,
RUVBL1, RXRB, SACM1L, SAFB, SAR1A, SART1, SCAF4, SCAMP1, SCAMP2, SCAMP3, SCAMP4, SCARB2, SCFD1, SCFD2, SCP2, SCRIB, SCYL1, SDF4, SEC16A, SEC22B, SEC23A, SEC31A, SEC61A1, SEC61B, SEC61G,
SEH1L, SEL1L, SELENBP1, SEPTIN10, SEPTIN11, SEPTIN14, SEPTIN2, SEPTIN7, SEPTIN8, SEPTIN9, SERBP1, SF3A1, SF3A2, SF3A3, SF3B1, SF3B2, SF3B3, SF3B5, SFN, SFPQ, SFT2D2, SFT2D3, SGK3, SGPL1, SH2D3A,
SH3BP1, SH3GL2, SH3GLB1, SH3GLB2, SH3KBP1, SHB, SHD, SIGMAR1, SIPA1L1, SIPA1L2, SIPA1L3, SIRT7, SKP1, SLC25A33, SLC30A9, SLIRP, SMAD2, SMAD4, SMARCC1, SMC1A, SMC2, SMC3, SMC4, SMU1, SMURF2,
SNAI2, SNAP23, SNAP29, SNAPIN, SND1, SNF8, SNPH, SNRNP200, SNRNP70, SNRPA, SNRPA1, SNRPB, SNRPB2, SNRPC, SNRPD1, SNRPD2, SNRPD3, SNRPE, SNTB2, SNX1, SNX12, SNX13, SNX14, SNX15, SNX17,
SNX2, SNX27, SNX3, SNX4, SNX5, SNX6, SNX7, SNX8, SNX9, SON, SORBS1, SPATS2L, SPC25, SPECC1L, SPICE1, SPTBN1, SREK1, SRP14, SRP9, SRPK1, SRPK2, SRPRA, SRRM1, SRRM2, SRRT,
SRSF1, SRSF11, SRSF2, SRSF3, SRSF4, SRSF5, SRSF6, SRSF7, SRSF8, SRSF9, SSB, SSBP1, SSTR3, SSX2IP, STAG1, STAM, STAMBPL1, STARD10, STARD5, STARD7, STAT1, STAT3, STAT5A, STAT5B, STAT6,
STEAP3, STK38, STK39, STOML2, STRAP, STX12, STX16, STX17, STX18, STX3, STX4, STX5, STX7, STXBP2, STXBP3, STXBP4, SUB1, SUPV3L1, SWAP70, SYK, SYNCRIP, SYNE2, SYNJ2BP, TAF15, TAGLN2,
TAOK1, TAOK3, TAP1, TAP2, TARDBP, TARS2, TBC1D1, TBC1D10B, TBC1D15, TBC1D17, TBC1D4, TBC1D9B, TBK1, TBKBP1, TCHP, TCP1, TEC, TEFM, TELO2, TFAM, TFB2M, TFPI, TFRC, TGFBRAP1, THOC5,
THRAP3, THUMPD1, TIA1, TIAL1, TJP1, TLN1, TLN2, TM9SF1, TMED1, TMED10, TMEM160, TMEM214, TNFAIP8, TNK1, TNRC6B, TOM1, TOP1, TOX4, TP53BP2, TPX2, TRAF6, TRAPPC3, TRAPPC4, TRAPPC5, TRIM24,
TRIM25, TRIM28, TRMT112, TRMT2A, TRMT6, TRMT61A, TRRAP, TSC1, TSG101, TSLIG3A, TSLIG3B, TSN, TSR1, TTC19, TTI1, TUBA1C, TUBB, TUBGCP2, TXLNA, TXLNG, U2AF1, U2AF2, U2SURP, UBAP2L, UBC,
UBN1, UCHL3, UFD1, UHRF1, ULK3, UNC93B1, URGCP, USE1, USH1C, USO1, USP10, USP39, USP54, USP7, USP8, USP9X, VAC14, VAMP3, VAMP7, VAMP8, VAPA, VAPB, VARS2, VASP, VAV2,
VIPAS39, VPS11, VPS16, VPS18, VPS25, VPS26A, VPS28, VPS29, VPS33A, VPS33B, VPS35, VPS36, VPS37B, VPS39, VPS45, VPS4A, VPS4B, VPS51, VPS52, VRK1, VTA1, VTI1A, WASF2, WASH2P, WASHC2A,
WASHC4, WASHC5, WASL, WBP2, WDFY1, WDFY3, WDR24, WDR26, WDR59, WDR75, WLS, WWTR1, XPO4, XPO7, XPOT, XRCC5, XRCC6, XRN2, YAP1, YIF1A, YKT6, YTHDC1, YWHAB, YWHAE, YWHAG,
YWHAH, YWHAQ, YWHAZ, ZC3H15, ZC3H4, ZC3HAV1, ZFPL1, ZFYVE1, ZMYM3, ZNF787, ZW10, ZWILCH, ZWINT, ZYX
